HAT1 (histone acetyltransferase 1)
Homo sapiens, ChIP-Atlas target genes

Method: ChIP-seq peaks within 1 kb of the transcription start site, averaged over public experiments; at most 1,000 genes are listed

Genes ranked by mean peak score (51):
H4C4, H4C2, MTRNR2L2, H2BC4, H4C5, H4C8, H4C15, H4C14, H4C12, H4C3, H4C11, DPP9, KNL1, B4GAT1, MTRNR2L8, POLR2J3, H4C13, PRMT5, ILF2, IPO13, HSPA6, SMARCD2, H4C16, DCT, CFAP418,
LUC7L2, FMC1-LUC7L2, FMC1, NUP85, SEC16B, H1-10, NUF2, USP17L17, GTF2H2C_2, GTF2H2C, STX16, RBBP5, SPATC1L, C14orf119, ACIN1, PDAP1, BUD31, USPL1, HMGB1, NDUFS7, TMEM259, PPRC1, KAT5, H2BC26, H2AC25,
ACTR1A
